Cell type: Hematopoietic cell, Annulus fibrosus
Species: Mus musculus
Database: CellMarker 2.0
Cell Ontology: CL:0000988
Papers: Decoding the annulus fibrosus cell atlas by scRNA-seq to develop an inducible composite hydrogel: A novel strategy for disc reconstruction. Bioactive materials 2022 (PMID 35386822)
Tissue: Annulus fibrosus
Condition: normal

Marker genes (2):
- Cd34 (CD34 antigen): experiment (PMID 35386822)
- Ptprc (protein tyrosine phosphatase receptor type C): experiment (PMID 35386822)
